Gene list: positive regulation of synaptic transmission, GABAergic
Species: Homo sapiens
Database: Harmonizome dataset GO Biological Process Annotations 2023
Description: Any process that activates, maintains or increases the frequency, rate or extent of GABAergic synaptic transmission, the process of communication from a neuron to another neuron across a synapse using the neurotransmitter gamma-aminobutyric acid (GABA). (Gene Ontology, GO_0032230)
Link: http://amigo.geneontology.org/amigo/term/GO_0032230
Set type: biological process
Association: gene-biological process associations from curated gene annotations
Measurement: association by literature curation

Genes (8):
- APEX1 (apurinic/apyrimidinic endodeoxyribonuclease 1)
- ZDHHC3 (zDHHC palmitoyltransferase 3)
- NALCN (sodium leak channel, non-selective)
- NLGN2 (neuroligin 2)
- NPS (neuropeptide S)
- ZDHHC12 (zDHHC palmitoyltransferase 12)
- NLGN1 (neuroligin 1)
- ADRA1D (adrenoceptor alpha 1D)
